Organism: Xenopus laevis
Source: Gene Ontology annotations
Aspect: molecular function
Evidence codes: IEA electronic annotation

Genes annotated directly: enables, IEA (7):
cdk5r1.L, cdk5r1.S, cdk5r1l.L, cdk5r1l.S, cdk5r2.L, cdk5r2.S, mnat1.L

GO term: cyclin-dependent protein serine/threonine kinase activator activity
Binds to and increases the activity of a cyclin-dependent protein serine/threonine kinase.
Identifier: GO:0061575
Parent terms: is a cyclin-dependent protein serine/threonine kinase regulator activity; is a protein serine/threonine kinase activator activity
